Arapaima gigas: curated Gene Ontology annotations
Source: UniProt-GOA
Evidence codes: ISS sequence or structural similarity

mitochondrial inner membrane (cellular component, GO:0005743)
- mt-cyb (Cytochrome b): located in, ISS
